kininogen binding
Macaca mulatta, Gene Ontology annotations

Binding to a kininogen, a kinin precursor.

Identifier: GO:0030984
Parent terms: is a protein binding
Aspect: molecular function
Evidence codes: IEA electronic annotation

Genes annotated directly (1):
- C1QBP (complement C1q binding protein): enables, IEA
